Solea solea: curated Gene Ontology annotations
Source: UniProt-GOA
Evidence codes: ISS sequence or structural similarity

11-cis retinal binding (molecular function, GO:0005502)
- rho (Rhodopsin): enables, ISS

G protein-coupled photoreceptor activity (molecular function, GO:0008020)
- rho: enables, ISS

G protein-coupled opsin signaling pathway (biological process, GO:0016056)
- rho: involved in, ISS

absorption of visible light (biological process, GO:0016038)
- rho: involved in, ISS

transducin-mediated opsin signaling pathway (biological process, GO:0141190)
- rho: involved in, ISS

cytoskeleton (cellular component, GO:0005856)
- actb (Beta-actin): located in, ISS

dense body (cellular component, GO:0097433)
- actb: located in, ISS

focal adhesion (cellular component, GO:0005925)
- actb: located in, ISS

membrane (cellular component, GO:0016020)
- rho: located in, ISS

photoreceptor disc membrane (cellular component, GO:0097381)
- rho: located in, ISS

plasma membrane (cellular component, GO:0005886)
- rho: located in, ISS
- actb: located in, ISS
